Organism: Saccharomyces cerevisiae S288C
Source: Gene Ontology annotations
Aspect: biological process
Evidence codes: IMP mutant phenotype

Genes annotated directly (1):
- SFG1 (Sfg1p): acts upstream of or within, IMP PMID:32665277

Further genes annotated to more specific terms (24):
ASH1, CDC42, ECM22, FLO8, GAL11, MEP2, MIG1, MIG2, MSN1, MSS11, OPY2, PHD1, PHO23, RAS2, RGA1, RME1, RXT2, SAP30, SNF1, SNF2, SNF5, TEC1, UPC2, YTA7

GO term: positive regulation of filamentous growth
Any process that increases the frequency, rate or extent of the process in which a multicellular organism or a group of unicellular organisms grow in a threadlike, filamentous shape.
Identifier: GO:0090033
Parent terms: is a regulation of filamentous growth; is a positive regulation of growth
Regulates: positively regulates filamentous growth
Child terms with annotated genes: positive regulation of filamentous growth of a population of unicellular organisms (24)
